male gamete generation
Mus musculus, Gene Ontology annotations

Generation of the male gamete; specialised haploid cells produced by meiosis and along with a female gamete takes part in sexual reproduction.

Identifier: GO:0048232
Parent terms: is a gamete generation
Child terms with annotated genes: male meiotic nuclear division (64); spermatogenesis (733)
Aspect: biological process
Further genes annotated only to more specific terms: 751
Evidence codes: IEA electronic annotation; IMP mutant phenotype; ISO sequence orthology

Genes annotated directly (4):
- Adamts16 (ADAM metallopeptidase with thrombospondin type 1 motif 16): involved in, ISO; IEA
- Hrob (homologous recombination factor with OB-fold): involved in, IMP PMID:31467087
- Mcm8 (minichromosome maintenance 8 homologous recombination repair factor): involved in, IMP PMID:22771120
- Prdm9 (PR domain containing 9): involved in, IMP PMID:29478809
